GO term: U2-type post-mRNA release spliceosomal complex
Species: Aspergillus nidulans FGSC A4
Database: Gene Ontology annotations
Description: A spliceosomal complex that is formed following the release of the spliced product from the post-spliceosomal complex and contains the excised intron and the U2, U5 and U6 snRNPs.
Identifier: GO:0071008
Synonyms: major post-mRNA release spliceosomal complex; U2/U5/U6 snRNP complex; U2/U5/U6 tri-snRNP complex
Parent terms: is a U2-type spliceosomal complex; is a post-mRNA release spliceosomal complex
Aspect: cellular component
Evidence codes: IBA biological aspect of ancestor; IEA electronic annotation

Genes annotated directly (3):
- ANIA_10211 (uncharacterized protein): part of, IEA
- ANIA_05578 (mRNA splicing protein SPP382): part of, IBA
- clf1 (protein clf1): part of, IEA
